Organism: Xenopus tropicalis
Source: Gene Ontology annotations
Aspect: molecular function
Evidence codes: ISS sequence or structural similarity

Genes annotated directly (1):
- slc39a14 (solute carrier family 39 (zinc transporter), member 14): enables, ISS

Further genes annotated to more specific terms (30):
- slc18a1 (solute carrier family 18 member A1)
- slc18a1.5 (solute carrier family 18 member A1 gene 5)
- slc12a2 (solute carrier family 12 member 2)
- slc18a1.8 (solute carrier family 18 member A1 gene 8)
- XB5944457
- slc12a3 (solute carrier family 12 member 3)
- slc12a1 (solute carrier family 12 member 1)
- slc6a1 (solute carrier family 6 (neurotransmitter transporter), member 1)
- slc6a6 (solute carrier family 6 member 6)
- slc12a3l (solute carrier family 12 member 3 like)
- slc18a1.7 (solute carrier family 18 member A1 gene 7)
- slc12a9 (solute carrier family 12, member 9)
- slc5a5 (solute carrier family 5 member 5)
- slc6a8l (solute carrier family 6 (neurotransmitter transporter), member 8 like)
- slc6a3 (solute carrier family 6 (neurotransmitter transporter), member 3)
- slc6a8 (solute carrier family 6 member 8)
- LOC101732756
- slc18a1.3 (solute carrier family 18 member A1 gene 3)
- slc6a2 (solute carrier family 6 member 2)
- slc12a6 (solute carrier family 12 member 6)
- slc6a12 (solute carrier family 6 (neurotransmitter transporter), member 12)
- slc18a1.4 (solute carrier family 18 member A1 gene 4)
- slc6a11 (solute carrier family 6 member 11)
- lyl1 (lymphoblastic leukemia associated hematopoiesis regulator 1)
- LOC100498108 (solute carrier family 12 member 9)
- slc12a4 (solute carrier family 12 (potassium/chloride transporter), member 4)
- slc12a8 (solute carrier family 12, member 8)
- slc18a2 (solute carrier family 18 member A2)
- slc12a5 (solute carrier family 12 member 5)
- slc6a4 (solute carrier family 6 (neurotransmitter transporter), member 4)

GO term: monoatomic anion:monoatomic cation symporter activity
Enables the transfer of a solute or solutes from one side of a membrane to the other according to the reaction: anion(out) + cation(out) = anion(in) + cation(in).
Identifier: GO:0015296
Parent terms: is a monoatomic anion transmembrane transporter activity; is a solute:monoatomic cation symporter activity
Child terms with annotated genes: monoatomic anion:sodium symporter activity (24); chloride:monoatomic cation symporter activity (29)
